Organism: Bos taurus
Source: Gene Ontology annotations
Aspect: biological process
Evidence codes: IEA electronic annotation; ISS sequence or structural similarity

Genes annotated directly (4):
- RORB (RAR related orphan receptor B): involved in, IEA
- THY1 (Thy-1 cell surface antigen): involved in, IEA
- RP1 (RP1 axonemal microtubule associated): involved in, IEA; ISS
- CRB2 (crumbs cell polarity complex component 2): involved in, IEA

GO term: retinal cone cell development
Development of a cone cell, one of the sensory cells in the eye that reacts to the presence of light. Cone cells contain the photopigment iodopsin or cyanopsin and are responsible for photopic (daylight) vision.
Identifier: GO:0046549
Parent terms: is a eye photoreceptor cell development; part of retinal cone cell differentiation
